Compound: ALVOCIDIB
Species: Homo sapiens
Database: DGIdb

Targets (19):
- CDKN2A (cyclin dependent kinase inhibitor 2A): JAX-CKB
- EML4 (EMAP like 4): JAX-CKB
- CDK4 (cyclin dependent kinase 4): inhibitor; ChEMBL, DTC, GuideToPharmacology, MyCancerGenome, TdgClinicalTrial
- CDK1 (cyclin dependent kinase 1): inhibitor; ChEMBL, MyCancerGenome, TdgClinicalTrial
- XIAP (X-linked inhibitor of apoptosis): NCI
- CDK2 (cyclin dependent kinase 2): inhibitor; ChEMBL, GuideToPharmacology, MyCancerGenome, TdgClinicalTrial
- PIK3CB (phosphatidylinositol-4,5-bisphosphate 3-kinase catalytic subunit beta): NCI
- ABCC1 (ATP binding cassette subfamily C member 1 (ABCC1 blood group)): NCI
- ALK (ALK receptor tyrosine kinase): JAX-CKB
- CDK7 (cyclin dependent kinase 7): inhibitor; ChEMBL, DTC, MyCancerGenome, TdgClinicalTrial
- ABCG2 (ATP binding cassette subfamily G member 2 (JR blood group)): NCI
- CDK9 (cyclin dependent kinase 9): inhibitor; CIViC, ChEMBL, DTC, MyCancerGenome, TdgClinicalTrial
- CDK8 (cyclin dependent kinase 8): TdgClinicalTrial
- CCND1 (cyclin D1): DTC
- CDK3 (cyclin dependent kinase 3): TdgClinicalTrial
- CDK6 (cyclin dependent kinase 6): inhibitor; ChEMBL, DTC, MyCancerGenome, TdgClinicalTrial
- CDK5 (cyclin dependent kinase 5): inhibitor; MyCancerGenome, TdgClinicalTrial
- PIK3CA (phosphatidylinositol-4,5-bisphosphate 3-kinase catalytic subunit alpha): NCI
- CDK10 (cyclin dependent kinase 10): TdgClinicalTrial
